negative regulation of leukocyte activation
Rattus norvegicus, Gene Ontology annotations

Any process that stops, prevents, or reduces the frequency, rate, or extent of leukocyte activation.

Identifier: GO:0002695
Synonyms: down regulation of leukocyte activation; down-regulation of leukocyte activation; downregulation of leukocyte activation; negative regulation of immune cell activation; negative regulation of leucocyte activation
Parent terms: is a negative regulation of immune system process; is a regulation of leukocyte activation; is a negative regulation of cell activation
Regulates: negatively regulates leukocyte activation
Child terms with annotated genes: negative regulation of myeloid dendritic cell activation (4); negative regulation of mast cell activation (10); negative regulation of macrophage activation (19); negative regulation of lymphocyte activation (187); negative regulation of monocyte activation (3); negative regulation of neutrophil activation (6); negative regulation of eosinophil activation (1)
Aspect: biological process
Evidence codes: IEA electronic annotation; ISO sequence orthology; ISS sequence or structural similarity

Genes annotated directly (2):
- Gper1 (G protein-coupled estrogen receptor 1): involved in, ISS; ISO
- Il4 (interleukin 4): involved in, IEA

Further genes annotated to more specific terms (215):
Peli1, Ihh, Samsn1, Dlg1, Il10, Tafa3, Dtx1, Cbfb, Hfe, Ripor2, Pag1, RT1-M3-1, Milr1, Mir21, Pglyrp2, Btn2a2, Zc3h12a, Adgrf5, Hspb1, Arg1, Glmn, Rabgef1, Bank1, Sox11, Lgals9,
Nfkbid, Cnr2, Fgr, Dapl1, Zbtb7b, Sdc4, Gpnmb, Src, Pla2g5, Gal, Cd200l1, Cd44, Bmp4, Laptm5, Inpp5d, Pf4, Cd33, RT1-Bb, Sftpd, Erbb2, Tyro3, Lax1, Csk, Foxp3, Vsig4,
Cd276, Prdm1, Pglyrp1, RT1-Ba, Cnr1, Il2, Hlx, Il4i1, Tff2, Spn, Tspan32, Rhbdd3, Lyn, Havcr2, Pde5a, Rag2, Ifnl1, Cd84, Skint2, RT1-Db1, Fbxo7, Lgals5, Mir130a, Fgl2, Lst1,
Pglyrp4, Scrib, Itch, Btk, Socs5, Clec12a, Cebpb, Irf1, Cd300lf, Tigit, Fgl1, Ptpn6, Nr1h3, Ndfip1, Ctsg, Fyn, Pglyrp3, Lilrb4, Tnfsf4, RT1-A2, Cd74, Gimap5, Foxj1, Bpi, Tmem131l,
LOC134485743, Cd37, Loxl3, Bcl6, Scgb1a1, Enpp3, Ctla4, Crtam, Ptpn2, Pawr, Tnfrsf13b, Pkn1, Kng2, Nrarp, Tnfrsf21, Dusp3, Fcgr2b, Pla2g2a, Socs6, Ldlr, Pla2g2d, Mertk, Ido1, Socs1, Ptpn11,
Atm, Tnfaip3, Rc3h2, Jak3, Il20rb, Arg2, Lgals1, Ceacam1, Zc3h8, Fas, Tbx21, Hmgb3, Lag3, Xcl1, Mad1l1, Tyrobp, Tbc1d10c, Dlg5, Cd200, Tgfb1, Clnk, Parp3, Gnrh1, Tarm1, Fn1,
Cblb, Cx3cl1, Zc3h12d, Lrrc32, Flt3, Casp3, Hmgb1, Mir181c, Axl, Shh, Mir27a, Ascl2, Pla2g2f, Il4r, Fam76b, Cd300a, Gli3, Prnp, Il2ra, Marchf7, Prdx2, Grn, Clec4g, Lgals3, Ifnb1,
Cdkn2a, Twsg1, Mill1, Ildr2, Slc4a2, Cd69, Mir30b, Fer, Adora2a, Tnfrsf14, Pdcd1, Vsir, Mnda, Tnfsf18, Stat5a, Ptpn22, Btla, Runx1, Mir185, Cd24, Pibf1, Ufl1, Id2, Runx3, Cst7,
Rc3h1, Dusp22, Nr1d1, Syt11, Pdcd1lg2, Smad7, Lrfn5, Cbl, Vtcn1, Mdk, Anxa1, Cd274, Sfrp1, Tnfaip8l2, Prkar1a
